# MCMR

Organism: Caenorhabditis elegans
Source: WormBase anatomy annotations

Right cell of MCM neuron class.

Genes expressed here (2):
- acc-2 (Acetylcholine-gated chloride channel subunit acc-2): WBPaper00060815
- pdf-1 (Pigment dispersing factor homolog pdf-1): WBPaper00048673

Identifier: WBbt:0008614
Parent terms: is a MCM
